Organism: Homo sapiens
Source: Enrichr library UK Biobank GWAS v1
Set type: genes mapped to variants associated with a trait
Resource: https://www.ukbiobank.ac.uk/tag/gwas/

Genes (10):
- CORIN (corin, serine peptidase)
- ERMARD (ER membrane associated RNA degradation)
- FAT3 (FAT atypical cadherin 3)
- GYPB (glycophorin B (MNS blood group))
- KLHL3 (kelch like family member 3)
- MED13L (mediator complex subunit 13L)
- NGDN (neuroguidin)
- SLCO5A1 (solute carrier organic anion transporter family member 5A1)
- URI1 (URI1 prefoldin like chaperone)
- WRN (WRN RecQ like helicase)

Set: Both eyes affected by presbyopia 5610 3
